Organism: Schizosaccharomyces pombe
Source: Gene Ontology annotations
Aspect: biological process
Evidence codes: IC inferred by curator; IMP mutant phenotype

Genes annotated directly (3):
- amk2 (serine/threonine protein kinase AMPK (beta) regulatory subunit Amk2): involved in, IC
- ssp1 (calcium/calmodulin-dependent (CaMKK) protein kinase Ssp1): involved in, IC
- ssp2 (AMP-activated serine/threonine-protein kinase catalytic subunit Ssp2): involved in, IMP (happens during cellular hyperosmotic salinity response) PMID:28515144

GO term: CAMKK-AMPK signaling cascade
The series of molecular signals in which calmodulin-dependent protein kinase activity enabled by a CAMKK directly activates an AMPK. The cascade begins with calmodulin binding calcium which in turn binds CAMKK enabling its calmodulin-dependent protein kinase activity. The cascade ends with AMP-activated protein kinase activity.
Identifier: GO:0061762
Parent terms: is a calcium-mediated signaling
